Transcription factor: PURA (purine rich element binding protein A)
Species: Homo sapiens
Database: TFLink, small- and large-scale evidence

Targets (5):
ERBB2 AR PCNA FAS FASN
